carboxylesterase activity
Arabidopsis thaliana, Gene Ontology annotations

Catalysis of the reaction: a carboxylic ester + H2O = a carboxylate + an alcohol + H+.

Identifier: GO:0106435
Parent terms: is a carboxylic ester hydrolase activity
Aspect: molecular function
Evidence codes: IBA biological aspect of ancestor; IDA direct assay; IEA electronic annotation; IMP mutant phenotype

Genes annotated directly (6):
- ACL (acetone-cyanohydrin lyase): enables, IDA PMID:30055263; IMP PMID:30055263
- AT4G22305 (alpha/beta-Hydrolases superfamily protein): enables, IDA PMID:17293566
- CXE12 (alpha/beta-Hydrolases superfamily protein): enables, IDA PMID:17519238; IEA; IBA
- CXE18 (carboxyesterase 18): enables, IDA PMID:17270225; IEA; IBA
- CXE20 (carboxyesterase 20): enables, IDA PMID:33986761
- CXE5 (carboxyesterase 5): enables, IDA PMID:17270225; IDA PMID:17519238; IEA; IBA

Genes annotated directly: enables, IEA; IBA (5):
AT1G19190 AT1G49640 AT1G49650 AT2G03550 CXE13

Genes annotated directly: enables, IEA (9):
- AT1G47480 (alpha/beta-Hydrolases superfamily protein)
- AT1G68620 (alpha/beta-Hydrolases superfamily protein)
- AT2G45600 (alpha/beta-Hydrolases superfamily protein)
- AT2G45610 (alpha/beta-Hydrolases superfamily protein)
- AT3G26430 (GDSL-like Lipase/Acylhydrolase superfamily protein)
- AT3G27320 (alpha/beta-Hydrolases superfamily protein)
- CXE16 (carboxyesterase 16)
- CXE17 (carboxyesterase 17)
- SAG101 (senescence-associated gene 101)

Shown not to apply (1):
- CXE20 : enables, IDA PMID:17270225
